histone H3K4 demethylase activity
Rattus norvegicus, Gene Ontology annotations

Catalysis of the removal of a methyl group from a modified lysine residue at position 4 of the histone H3 protein.

Identifier: GO:0032453
Synonyms: histone demethylase activity (H3-K4 specific); histone demethylase activity (H3K4-specific); histone H3-K4 demethylase activity; histone H3-methyl-lysine-4 demethylase activity
Parent terms: is a histone H3 demethylase activity
Child terms with annotated genes: histone H3K4me/H3K4me2/H3K4me3 demethylase activity (5); FAD-dependent H3K4me/H3K4me3 demethylase activity (2)
Aspect: molecular function
Evidence codes: IBA biological aspect of ancestor; IEA electronic annotation; ISO sequence orthology

Genes annotated directly (4):
- Kdm1a (lysine demethylase 1A): enables, ISO
- Kdm5d (lysine demethylase 5D): enables, ISO
- Riox1 (ribosomal oxygenase 1): enables, IBA
- Riox2 (ribosomal oxygenase 2): enables, IBA

Genes annotated directly: enables, IEA; ISO (4):
- Kdm5a (lysine demethylase 5A)
- Kdm5b (lysine demethylase 5B)
- Kdm1b (lysine demethylase 1B)
- Kdm5c (lysine demethylase 5C)
